Organism: Homo sapiens
Source: Harmonizome dataset GlyGen Glycosylated Proteins
Set type: glycan
Association: protein-ligand (chemical) associations curated from protein association studies
Measurement: association by literature curation

Genes (73):
A2M ACE2 ACP3 ADAMDEC1 AFM AHSG APOB APOD APOH ATRN AZGP1 BTD C1QA C4A C4BPA CD59 CFH CFI CLU CP F2 F3 FCN3 HELQ HP
HPX HYOU1 IGF2R IGFBP3 IGHA1 IGHA2 IGHG1 IGHG2 IGHG4 IGHM IL4R ITIH1 ITIH4 JCHAIN KLK11 KLK3 KNG1 LAMP1 LGALS3BP LTF LUM MAST1 MMP1 MPO NBL1
PIGR PLTP PLXNB1 PSAP PTGDS QSOX1 SCARB2 SEMG2 SERPINA1 SERPINA7 SERPINC1 SERPIND1 SERPINE1 SERPING1 SPARC SRGAP1 TENM1 THAP5 TIMP1 VASN VTN VWF WFDC2

Set: G88374WZ
Link: https://glygen.org/glycan/G88374WZ
